Organism: Caenorhabditis elegans
Source: WormBase anatomy annotations

Genes expressed here (3):
- egl-18 (Putative transcription factor egl-18): WBPaper00004833
- elt-6 (Transcription factor elt-6): WBPaper00004833
- unc-130 (Forkhead box protein unc-130): WBPaper00040986

Structure: MSaaappa
embryonic cell
Identifier: WBbt:0006102
Parent terms: is a apoptotic cell; is a embryonic cell
